GO term: immunoglobulin binding
Species: Gallus gallus
Database: Gene Ontology annotations
Description: Binding to an immunoglobulin.
Identifier: GO:0019865
Parent terms: is a protein-containing complex binding
Child terms with annotated genes: IgM binding (1); IgA binding (2); IgE binding (2); IgG binding (2)
Aspect: molecular function
Evidence codes: IEA electronic annotation

Genes annotated directly (1):
- VWF (von Willebrand factor): enables, IEA

Further genes annotated to more specific terms (5):
- AMBP (alpha-1-microglobulin/bikunin precursor)
- C1QA (complement C1q A chain)
- JCHAIN (joining chain of multimeric IgA and IgM)
- LGALS3 (galectin 3)
- SPINK7 (serine peptidase inhibitor, Kazal type 7 (putative))
